Organism: Macaca mulatta
Source: Gene Ontology annotations
Aspect: biological process
Evidence codes: IEA electronic annotation

Genes annotated directly (1):
- GATA4 (GATA binding protein 4): involved in, IEA

Further genes annotated to more specific terms (1):
ABI3BP

GO term: negative regulation of connective tissue replacement
Any process that stops, prevents or reduces the frequency, rate or extent of connective tissue replacement.
Identifier: GO:1905204
Synonyms: down regulation of connective tissue replacement; down-regulation of connective tissue replacement; downregulation of connective tissue replacement
Parent terms: is a negative regulation of tissue remodeling; is a regulation of connective tissue replacement
Regulates: negatively regulates connective tissue replacement
Child terms with annotated genes: negative regulation of connective tissue replacement involved in inflammatory response wound healing (1)
